Relations of Homo sapiens KCNN3 in curated interaction databases, through Pathway Commons

KCNN3 interacts with APP (BioGRID) [PMID 21244100, 21832049]; CALM1 (BioGRID) [PMID 10026195]; CALM2 (BioGRID) [PMID 10026195]; CALM3 (BioGRID) [PMID 10026195]; CAV1 (BioGRID) [PMID 22952906]; CLCN7 (IntAct/BioGRID) [PMID 32296183]; DNM2 (BioGRID) [PMID 22952906]; EMD (IntAct/BioGRID) [PMID 32296183]; ERMP1 (IntAct/BioGRID) [PMID 32296183]; FCER1G (BioGRID) [PMID 32296183]; NAPB (IntAct/BioGRID) [PMID 32296183]; RAB5A (BioGRID) [PMID 22952906]; TAF1 (BIND) [PMID 12808131].